Organism: Homo sapiens
Source: Enrichr library Orphanet Augmented 2021
Set type: genes associated with a disease
Resource: http://www.orphadata.org/

Genes (101):
ADAM23 ADAMTSL1 AEBP1 AKT3 AMPH ANGPTL2 ANK2 APBB1 ASXL3 C14orf132 CACNA1C CACNA2D1 CDH11 CDH2 CDO1 CHN1 CLIP3 CNRIP1 COL11A1 CORO2B CRMP1 DAAM2 DACT1 DCHS1 DDR2
DKK3 DOK5 DZIP1 EBF3 FAT3 FBXL7 FEZ1 FGF2 FHL1 FMN2 FSTL1 GAP43 GJA1 JAM2 JAM3 KCNT2 KIAA0408 LAMA4 LDB2 LHFPL6 LRCH2 LZTS1 MAGED4 MAGED4B MAGEL2
MAP1A MAP1B MICU3 MMP16 MXRA7 NACAD NAP1L3 NEFM NID2 NLGN1 NREP NTM NUDT10 NUDT11 PABPC5 PCDH18 PDGFRA PDZRN3 PLP1 PLPPR4 PNMA8A PRKG1 PRRX1 PTN PTPRD
PURG RHOJ RUNX1T1 SALL2 SAMD14 SFRP1 SGIP1 SLC22A17 SPARC STON1 SV2A SYT11 TCEAL7 TCF4 THY1 TMEM100 TMEM35A TRO TRPC4 TTC28 TUB VAT1L WASF3 ZEB1 ZNF423
ZNF521

Gene list: Porencephaly-microcephaly-bilateral congenital cataract syndrome ORPHA:306547
